Relations of Homo sapiens ZNF767P in MSigDB transcription factor motif sets, through Pathway Commons

ZNF767P has its expression controlled by MYB; TFCP2.